Organism: Candidozyma auris
Source: Gene Ontology annotations
Aspect: biological process
Evidence codes: IEA electronic annotation

Genes annotated directly (1):
- B9J08_001130: acts upstream of or within, IEA

GO term: attachment of meiotic spindle microtubules to meiosis II kinetochore
The cellular process in which spindle microtubules become physically associated with the proteins making up the kinetochore complex in meiosis II. During meiosis II sister kinetochores are situated facing opposite spindle poles and bipolar attachment of the sister chromosomes to the spindle occurs.
Identifier: GO:0051456
Parent terms: is a attachment of meiotic spindle microtubules to kinetochore; part of meiotic metaphase II chromosome alignment
